GO term: glycine binding
Species: Drosophila melanogaster
Database: Gene Ontology annotations
Description: Binding to glycine, aminoethanoic acid.
Identifier: GO:0016594
Synonyms: aminoacetic acid binding; aminoethanoic acid binding; Gly binding
Parent terms: is a amino acid binding; is a carboxylic acid binding; is a cation binding
Aspect: molecular function
Evidence codes: IBA biological aspect of ancestor

Genes annotated directly (1):
- Gnmt (Glycine N-methyltransferase): enables, IBA
